Organism: Drosophila melanogaster
Source: Gene Ontology annotations
Aspect: biological process
Evidence codes: IBA biological aspect of ancestor; IEA electronic annotation; ISS sequence or structural similarity

Genes annotated directly (2):
- CG4045 (uncharacterized protein): involved in, ISS; IBA
- wuho (wuho): involved in, IEA

Further genes annotated to more specific terms (3):
CG10903, CG13807, Rnmt

GO term: RNA (guanine-N7)-methylation
The addition of a methyl group to the N7 atom in the base portion of a guanine nucleotide residue in an RNA molecule.
Identifier: GO:0036265
Parent terms: is a RNA methylation
Child terms with annotated genes: rRNA (guanine-N7)-methylation (1); tRNA (guanine-N7)-methylation (2); RNA 5'-cap (guanine-N7)-methylation (2)
